# adult garland cell

Organism: Drosophila melanogaster
Source: FlyBase phenotype annotations (phenotypic class, or the anatomical structure affected)

Large binucleate garland cell of the adult.

Genes whose perturbation gives this phenotype (1):
- Klf15 (Kruppel-like factor 15): Klf15<f06447> PMID:26301956

Identifier: FBbt:00003183
Parent terms: is a garland cell; part of adult excretory system
